Disease: alpha-2-plasmin inhibitor deficiency
Species: Caenorhabditis elegans
Database: Alliance of Genome Resources disease annotations
Description: A hemorrhagic disease that has material basis in mutation in the PLI gene. It is characterized by a hemorrhagic tendency presenting from childhood with prolonged bleeding and ecchymoses following minor trauma and spontaneous bleeding episodes.
Identifier: DOID:0060601
Synonyms: antiplasmin deficiency; anti-plasmin deficiency, congenital; antiplasmin deficiency, congenital; plasmin inhibitor deficiency; SERPINF2-related condition
Parent terms: is a autosomal recessive disease; is a hemorrhagic disease
Evidence codes: IEA electronic annotation

Associated genes (4):
- srp-2 (Serpin domain-containing protein): implicated via orthology, IEA based on SERPINF2 (Hsa), Serpinf2 (Mmu)
- srp-7 (Serpin domain-containing protein): implicated via orthology, IEA based on SERPINF2 (Hsa), Serpinf2 (Mmu)
- srp-6 (Serpin domain-containing protein): implicated via orthology, IEA based on Serpinf2 (Mmu)
- srp-8 (Serpin domain-containing protein): implicated via orthology, IEA based on SERPINF2 (Hsa), Serpinf2 (Mmu)
